ZZZ3 (zinc finger ZZ-type containing 3)
Homo sapiens, ChEA3 tissue library, liver

Content: genes co-expressed with the factor in samples of this tissue

Co-expressed genes (300):
LTN1, REST, TRIP12, BLTP1, NAA25, CLASP2, ALMS1, BIRC6, PIKFYVE, DMXL1, RICTOR, AQR, SMARCAD1, USP37, MED13, USP34, XPO4, RANBP2, SCAF8, ICE2, STRN, CAND1, USP45, SETD2, RLIM,
DDX6, SETX, NF1, TASOR, PDS5A, ASCC3, NSD1, RIF1, APC, RELCH, ZDHHC21, INTS2, CHD9, PBRM1, TCF12, TRAPPC11, UBXN7, ZMYM4, BRWD1, ZNF678, USP25, MATR3, RABEP1, RAPGEF6, RBM12,
PTAR1, ZNF507, FRYL, MIB1, PKN2, ARID2, LATS1, NIPBL, ATAD2B, MFAP3, ATM, SHPRH, DICER1, PRR14L, VPS13A, UBR2, SMARCA5, UTP20, RNF169, VPS13C, UBR1, MGA, TRIM33, WDFY3, NCBP1,
FER, CEP192, TBCK, IREB2, FUBP1, LRBA, SMC5, MED23, SLF2, RC3H2, USP9X, NAA15, SNX13, CPSF2, ZNF407, WASHC4, ACAP2, FNIP1, ZNF510, MKLN1, SPG11, CCNT1, TOP2B, SENP6, USP47,
BCLAF1, ZNF644, AFG2A, CNOT1, ECPAS, ERCC6L2, TAS2R30, WDR11, GTF3C3, ZNF106, ARFGEF1, SP3, NUP58, ZFR, SCAF11, PCM1, TTC21B, QSER1, SLK, SBNO1, KDM5A, ZBTB11, FANCM, EXOC5, MED13L,
ANKRD17, TET2, FBXO38, HACE1, LCOR, DENND4C, DOP1A, POFUT3, HIPK1, PANK3, HAUS6, ERBIN, GSTCD, DYRK1A, PHIP, G3BP1, APPBP2, SPAST, KLHL11, CTDSPL2, DHX15, DPP8, CBX5, ZNF148, VPS13B,
CEP97, UBR5, GAPVD1, ZNF484, LNPEP, TRPM7, CSDE1, SMCHD1, CLTC, MPHOSPH9, USP33, ATP7A, BRIP1, UBR3, HEATR5B, PHF3, TAS2R50, BRWD3, DCP2, MDN1, TAF2, TNKS2, RTTN, NPAT, PIK3CA,
PPIP5K2, CDC73, RLF, HEATR1, ANKRD50, TMED8, EPC2, NUP153, POMK, LARS1, UBA6, VPS13D, TNPO1, ZBED6, TAS2R64P, ZNF460, TAS2R19, PRMT9, FOCAD, XPO1, SLC30A9, BACH1, ZMYM1, ZNF451, TASOR2,
PIK3C2A, EPS15, FAM13B, VCPIP1, AKAP11, PHC3, LIN54, CPSF6, RSBN1, CCP110, DYNC2H1, ZNF518B, ZNF207, CEP120, ZNF146, PCNX4, TAS2R13, RABGAP1, CEP85L, AP3B1, AFF1, UBN2, RFX7, MTMR9, MTAP,
FBXO28, OGA, USP24, COG5, WAPL, BDP1, ZNF426, KDM3B, MTX3, PPP1R12A, KIDINS220, TLK2, ANAPC1, VIRMA, AP4E1, PDS5B, SCYL2, MON2, TPP2, SNAPC3, OPA1, MTF2, RNGTT, NUP205, RC3H1,
MAP3K1, ZNF197, ZNF776, MMS22L, TNKS, KMT2C, AHCTF1, XRN1, LEMD3, KLHL9, RPS6KB1, ZFP30, USP32, MTREX, EPG5, ZNF772, BRAF, BRCA2, SKIC3, KIAA1143, DDX52, DIP2B, RBAK, DOCK7, PCF11,
NR2C2, GAB1, MFN1, FEM1B, REV3L, SLC4A7, MAP3K4, SPICE1, FKTN, FBXO30, POLR2B, TEX10, SP4, PUS7L, WDFY1, PJA2, ALS2, CUL3, SOCS4, NSD3, OSBPL8, CDC42BPA, NUP133, NUDT21, USP48
